# regulation of tolerance induction dependent upon immune response

Organism: Macaca mulatta
Source: Gene Ontology annotations
Aspect: biological process
Evidence codes: IEA electronic annotation

Any process that modulates the frequency, rate, or extent of tolerance induction dependent upon immune response.

Genes annotated directly (1):
- HAVCR2 (hepatitis A virus cellular receptor 2): involved in, IEA

Further genes annotated to more specific terms (2):
BTLA, TNFRSF14

Identifier: GO:0002652
Synonyms: regulation of immune response-dependent tolerance induction
Parent terms: is a regulation of tolerance induction; is a regulation of adaptive immune response based on somatic recombination of immune receptors built from immunoglobulin superfamily domains
Regulates: regulates tolerance induction dependent upon immune response
Child terms with annotated genes: regulation of peripheral tolerance induction (2)
